# lysosomal acid lipase deficiency

Organism: Homo sapiens
Source: Rat Genome Database disease ontology annotations
Evidence codes: IAGP association of genotype and phenotype; ISS sequence or structural similarity

A lipid storage disease characterized by dyslipidemia and accumulation of cholesteryl esters and triglycerides within various organs that has material basis in homozygous or compound heterozygous mutation in the LIPA gene on chromosome 10q23.31.

Genes annotated directly (1):
- LIPA (lipase A, lysosomal acid type): IAGP from ClinVar; IAGP from ClinVar PMID:1056246; IAGP from ClinVar PMID:10562460; 19 more

Further genes annotated to more specific terms (1):
TSPO

Identifier: DOID:0080217
Synonyms: acid cholesteryl ester hydrolase deficiency, type 2; acid lipase disease; CESD; cholesterol ester hydrolase deficiency; LAL-D; LAL deficiency
Parent terms: is a autosomal recessive disease; is a lipid storage disease
Child terms with annotated genes: Wolman disease (1); cholesterol ester storage disease (2)
